GO term: uridine biosynthetic process
Species: Escherichia coli K-12
Database: Gene Ontology annotations
Description: The chemical reactions and pathways resulting in the formation of uridine, uracil riboside, a ribonucleoside very widely distributed but occurring almost entirely as phosphoric esters in ribonucleotides and ribonucleic acids.
Identifier: GO:0046109
Synonyms: uridine anabolism; uridine biosynthesis; uridine formation; uridine synthesis
Parent terms: is a uridine metabolic process; is a pyrimidine ribonucleoside biosynthetic process
Aspect: biological process
Evidence codes: IBA biological aspect of ancestor

Genes annotated directly (1):
- cdd (cytidine/deoxycytidine deaminase): involved in, IBA
